ribosomal large subunit biogenesis
Macaca mulatta, Gene Ontology annotations

A cellular process that results in the biosynthesis of constituent macromolecules, assembly, and arrangement of constituent parts of a large ribosomal subunit; includes transport to the sites of protein synthesis.

Identifier: GO:0042273
Synonyms: ribosomal large subunit biogenesis and assembly
Parent terms: is a ribonucleoprotein complex biogenesis; part of ribosome biogenesis
Child terms with annotated genes: ribosomal large subunit assembly (25); maturation of LSU-rRNA (42)
Aspect: biological process
Evidence codes: IBA biological aspect of ancestor; IEA electronic annotation

Genes annotated directly (2):
- SDAD1 (SDA1 domain containing 1): involved in, IEA; IBA
- ZNF622 (zinc finger protein 622): involved in, IEA; IBA

Genes annotated directly: involved in, IEA (16):
AIRIM, BOP1, CINP, EIF6, F6TSW2, GTF3A, LTO1, MALSU1, NVL, PAK1IP1, PES1, RPF2, RPL26, RPL5, RPL7, WDR12

Genes annotated directly: involved in, IBA (15):
- A0A1D5QKR8
- A0A5F7ZSP5
- A0A5F7ZYM5
- A0A5F8A4L4
- A0A5F8A835
- EBNA1BP2 (EBNA1 binding protein 2)
- F7DC82
- LOC114669857
- MRTO4 (MRT4 homolog, ribosome maturation factor)
- NIP7 (nucleolar pre-rRNA processing protein NIP7)
- NOC2L (NOC2 like nucleolar associated transcriptional repressor)
- NOP16 (NOP16 nucleolar protein)
- NPM1 (nucleophosmin 1)
- RSL24D1 (ribosomal L24 domain containing 1)
- SURF6 (surfeit 6)

Genes annotated directly: involved in, IBA; IEA (8):
RPL35A GTPBP4 AFG2A RPL14 RRS1 HEATR3 TMA16 WDR74

Further genes annotated to more specific terms (52):
NOL9, F7DZT6, URB1, RPL7A, MDN1, FTSJ3, NOP53, ZNHIT3, DDX55, DDX51, A0A1D5R8E6, ZNHIT6, DDX28, BRIX1, GTPBP8, PPAN, F7HLL9, TRMT112, NOP2, MTERF4, F7HDW5, GTPBP10, RRP15, A0A1D5QQN2, MTG2,
RPL35, LOC698741, DDX24, LAS1L, A0A1D5R9V0, DDX18, A0A1D5QAL8, MAK16, FASTKD2, RPL7L1, A0A5F8AR04, A0A5F8ACZ9, F7GMK6, TSR2, DDX54, A0A1D5QLL8, MRM3, RBM34, NSUN2, NSA2, A0A5F7Z8N6, MRM2, TUFM, RCC1L, F6Y2W7,
DHX30, F7EK10
